Organism: Homo sapiens
Source: Harmonizome dataset Pathway Commons Protein-Protein Interactions
Set type: interacting protein
Association: protein-protein associations from low-throughput or high-throughput protein-protein interaction data
Measurement: association by data aggregation

Genes (50):
ALX4, ATF3, ATF4, ATF5, BATF, BATF2, BATF3, CCT7, CEBPA, CEBPB, CEBPD, CEBPG, COPS3, CREB5, CSNK1A1L, DDIT3, DENND4A, DOCK1, E2F1, EDA2R, ELOB, FOS, FOSL1, GATA1, GPR22,
GTF2A1L, HSP90AA1, HSP90AB1, IL7, JUN, KDM2B, LDOC1, MED16, MLLT6, MYB, NELFB, PIAS1, POU2F1, PRG2, PSAT1, RB1, SIPA1L1, SPI1, STAT6, TAF5L, TBX2, UBE2I, ZFP2, ZMYM2, ZNF384

Gene set: CEBPE
CCAAT/enhancer binding protein (C/EBP), epsilon. The protein encoded by this gene is a bZIP transcription factor which can bind as a homodimer to certain DNA regulatory regions. It can also form heterodimers with the related protein CEBP-delta. The encoded protein may be essential for terminal differentiation and functional maturation of committed granulocyte progenitor cells. Mutations in this gene have been associated with Specific Granule Deficiency, a rare congenital disorder. Multiple variants of this gene have been described, but the full-length nature of only one has been determined. [provided by RefSeq, Jul 2008] (NCBI Entrez Gene Database, 1053)
Link: http://www.ncbi.nlm.nih.gov/gene/1053
